hydrogen transport (GO:0006818)
Caenorhabditis elegans, WormEnrichr library GO Biological Process AutoRIF

Set type: genes linked to the term through PubMed papers that mention both

Genes (27):
aat-6, abts-1, age-1, bli-3, cah-1, cah-6, clh-1, cnb-1, daf-16, daf-2, exp-1, gcy-14, kcc-2, mcu-1, nhx-2, nrfl-1, pbo-1, pbo-4, prdx-3, rft-1, rft-2, sid-1, sid-2, skn-1, spi-1,
tax-2, tax-4
